Corneal Ulcer
Homo sapiens, Enrichr library GeDiPNet 2023

Set type: genes associated with a disease
Resource: http://gedipnet.bicnirrh.res.in/

Genes (11):
FOXC2, GJB2, GSN, TP63, ELP1, NTRK1, NGF, NGLY1, SERPINF1, KIFBP, PRDM12
